PLASMA OMEGA-6 POLYUNSATURATED FATTY ACID LEVELS (LINOLEIC ACID)
Homo sapiens, Enrichr library GWAS Catalog 2025

Set type: genes mapped to variants associated with a trait
Resource: https://www.ebi.ac.uk/gwas

Genes (25):
- BEST1 (bestrophin 1)
- BMERB1 (bMERB domain containing 1)
- DAGLA (diacylglycerol lipase alpha)
- FADS1 (fatty acid desaturase 1)
- FADS2 (fatty acid desaturase 2)
- FADS3 (fatty acid desaturase 3)
- FEN1 (flap structure-specific endonuclease 1)
- FTH1 (ferritin heavy chain 1)
- IL23R (interleukin 23 receptor)
- INCENP (inner centromere protein)
- JMJD1C (jumonji domain containing 1C)
- MARF1 (meiosis regulator and mRNA stability factor 1)
- MYH11 (myosin heavy chain 11)
- MYRF (myelin regulatory factor)
- NRBF2 (nuclear receptor binding factor 2)
- NTAN1 (N-terminal asparagine amidase)
- PARN (poly(A)-specific ribonuclease)
- PDXDC1 (pyridoxal dependent decarboxylase domain containing 1)
- REEP3 (receptor accessory protein 3)
- RRN3 (RNA polymerase I transcription factor RRN3)
- SCGB1D1 (secretoglobin family 1D member 1)
- SCGB1D2 (secretoglobin family 1D member 2)
- SCGB2A1 (secretoglobin family 2A member 1)
- SYT7 (synaptotagmin 7)
- TMEM258 (transmembrane protein 258)
